Organism: Danio rerio
Source: Gene Ontology annotations
Aspect: biological process
Evidence codes: IGI genetic interaction; IMP mutant phenotype; ISS sequence or structural similarity

Genes annotated directly (3):
- myo1d (myosin 1D): involved in, IMP PMID:29769531
- pierce1 (piercer of microtubule wall 1): involved in, ISS
- spaw (southpaw): acts upstream of or within, IGI with ZFIN:ZDB-GENO-190830-5 PMID:30446628; IGI with ZFIN:ZDB-GENO-190830-6 PMID:30446628; IGI with ZFIN:ZDB-GENO-190830-7 PMID:30446628; IMP PMID:30446628

GO term: establishment of left/right asymmetry
The initial formation of the type asymmetry in an organism's body plan or part of an organism with respect to the left and right halves.
Identifier: GO:0061966
Parent terms: is a determination of left/right symmetry
